GO term: mechanosensitive monoatomic ion channel activity
Species: Schizosaccharomyces pombe
Database: Gene Ontology annotations
Description: Enables the transmembrane transfer of an monoatomic ion by a channel that opens in response to a mechanical stress.
Identifier: GO:0008381
Synonyms: mechanically gated channel activity; mechanically-gated channel activity; mechanically-gated ion channel activity
Parent terms: is a monoatomic ion channel activity; is a gated channel activity
Child terms with annotated genes: mechanosensitive monoatomic cation channel activity (5)
Aspect: molecular function
Evidence codes: IEA electronic annotation

Genes annotated directly (2):
- msy1 (MS ion channel protein 1): enables, IEA
- msy2 (MS ion channel protein 2): enables, IEA

Further genes annotated to more specific terms (3):
- cch1 (calcium channel protein Cch1)
- pkd2 (plasma membrane TRP-like calcium ion channel Pkd2)
- SPOM_SPBC1652.02 (APC amino acid transporter)
